Organism: Homo sapiens
Source: MSigDB 2026.2.Hs, Human Phenotype Ontology

Members (32):
ARHGEF1, BLM, CASP8, CD247, CD3D, CD3E, CIITA, DPP9, FCGR3A, FLT3LG, ICOSLG, IGHG2, IGKC, IL2RG, IRF4, MAN2B2, MBL2, NFKB2, POLD1, POLR3F, PTCRA, REL, RFX5, RFXANK, RFXAP,
STAT1, STAT5B, TAPBP, TPP2, UNC119, UNC93B1, WAS

Gene list: HP_UNUSUAL_VIRUS_REACTIVATION
Unusual virus reactivation. Reactivation is the mechanism whereby a latent virus that has infected a host cell switches to a lytic stage, undergoing productive viral replication and allowing the virus to spread. This term refers to reactivation regarded as unusual because of frequency, intensity, location, or nature of the virus, in the sense that the reactivation would not be observed in an immunocompetent host. [PMID:21799704]
Exact source: HP:0034318
